GO term: positive regulation of B cell receptor signaling pathway
Species: Danio rerio
Database: Gene Ontology annotations
Description: Any process that activates or increases the frequency, rate or extent of signaling pathways initiated by the cross-linking of an antigen receptor on a B cell.
Identifier: GO:0050861
Synonyms: positive regulation of B cell receptor signalling pathway; positive regulation of B lymphocyte receptor signaling pathway; positive regulation of B lymphocyte receptor signalling pathway; positive regulation of B-cell receptor signaling pathway; positive regulation of B-cell receptor signalling pathway; positive regulation of B-lymphocyte receptor signaling pathway
Parent terms: is a regulation of B cell receptor signaling pathway; is a positive regulation of antigen receptor-mediated signaling pathway
Regulates: positively regulates B cell receptor signaling pathway
Aspect: biological process
Evidence codes: IEA electronic annotation

Genes annotated directly (1):
- nfam1 (NFAT activating protein with ITAM motif 1): involved in, IEA
